Disease: Isochromosomes
Species: Homo sapiens
Database: DisGeNET, all sources
UMLS: C0242621
Class: Acquired Abnormality

Score 0.1 to 0.3 (2):
TP53, IGHV1-12

Score below 0.1, mostly text-mined (73):
MYC, BCR, MYCN, SETBP1, HTC2, KRAS, PML, SETMAR, PEG10, SBDS, RHOJ, RTL1, AFP, JAG1, CRYBG1, AKT1, ARAF, ATM, ATR, CAD, RUNX1, RUNX1T1, RUNX3, CD38, CSE1L,
CSF3, CTNND1, DMD, EPHB2, ERBB2, FGF2, GH1, HLA-C, IGF1R, JAK2, KIT, LBR, LDHB, PAX1, PAX5, PIK3CA, PIK3CB, PIK3CD, PIK3CG, MAPK1, RARA, S100A10, SYK, TERT, UROD,
XIC, MOGS, TCL1A, SMC1A, PPM1D, ENDOU, AURKB, RECQL4, BCAR1, TCL1B, SS18L1, B3GAT1, IGHV1-17, SLC45A2, IMP3, EXOSC6, ASXL1, RTL3, DLEU7, PAN3, RTL4, TMX2-CTNND1, TET18P
